Compound: LEVOSIMENDAN
Species: Homo sapiens
Database: Probes & Drugs

Targets (7):
- KCNJ11 (potassium inwardly rectifying channel subfamily J member 11): inducer
- KCNJ8 (potassium inwardly rectifying channel subfamily J member 8): inducer
- PDE3A (phosphodiesterase 3A): inhibitor; biochemical pActivity 8.1; drug target
- PDE3B (phosphodiesterase 3B): inhibitor; biochemical pActivity 8.1; drug target
- TNNC1 (troponin C1, slow skeletal and cardiac type): potentiator; biochemical pActivity 4.0
- TNNI3 (troponin I3, cardiac type): positive modulator; drug target
- TNNT2 (troponin T2, cardiac type): positive modulator; drug target
